lung lobe formation
Mus musculus, Gene Ontology annotations

The developmental process pertaining to the initial formation of a lung lobe from unspecified parts. This process begins with the specific processes that contribute to the appearance of the lobe and ends when the structural rudiment is recognizable. A lung lobe is a projection that extends from the lung.

Identifier: GO:0060464
Parent terms: is a anatomical structure formation involved in morphogenesis; part of lung lobe morphogenesis
Aspect: biological process
Evidence codes: IMP mutant phenotype

Genes annotated directly (1):
- Gata4 (GATA binding protein 4): acts upstream of or within, IMP (results in formation of right lung accessory lobe) PMID:17142311
